zoniporide
Homo sapiens, Harmonizome dataset CTD Gene-Chemical Interactions

Link: http://ctdbase.org/detail.go?type=chem&acc=C424422
Set type: chemical
Association: gene-chemical associations by manual literature curation
Measurement: association by literature curation

Genes (7):
AOX1 CASP3 MAPK1 MAPK3 MPO SLC9A1 STAT3
